Relations of Homo sapiens RGN in MSigDB transcription factor motif sets, through Pathway Commons

RGN has its expression controlled by CDX2; CEBPA; CEBPB; GATA1; LEF1; MYB; NF1; NR3C1; PCBP1.